Transcription factor: ZBTB48 (zinc finger and BTB domain containing 48)
Species: Homo sapiens
Database: ChEA3 tissue library, osteoblast
Content: genes co-expressed with the factor in samples of this tissue

Co-expressed genes (300):
DXO, DTX3, MAN2C1, SGSM2, NSUN5P1, MZF1, CYTH2, ZNF692, CDK5RAP3, AP1G2, NXF1, SUPT7L, TUBGCP6, BTBD19, MMP25, RP4-800G7.2, SNRNP70, SLC12A4, THTPA, CCNL2, DMWD, NEIL1, GBA2, ZFTRAF1, RHOF,
TEPSIN, NICN1, D2HGDH, TEN1-CDK3, SH3GLB2, PILRB, EME2, ADAMTS13, PKD1P1, RECQL5, RHBDL1, LCAT, SEC31B, GLI4, APBB3, TSC2, LENG8, PPOX, ANGEL1, TAFAZZIN, RBCK1, AC234582.1, CCDC159, MICALL2, ELMOD3,
STK11IP, TSNAXIP1, AHSA2P, LTB4R2, FBF1, LUC7L, HDAC10, KIFC2, FCSK, RSRP1, TBC1D3L, NPEPL1, RBM5, NEURL4, GPT, ZNF276, INTS3, ZNF767P, RP11-949J7.8, LMNTD2, YJEFN3, PARP6, IDUA, STAG3L5P, RABL2B,
ARMH1, DCAF8, SGSM3, ZNF862, ASIC3, AF011889.5, ZGLP1, CHKB, OGT, TMEM175, SRSF6, PAN2, LTB4R, ACAD11, TMEM63A, P4HTM, IFFO1, STK36, MST1, ABCD4, CCDC78, DYNLT4, ABCC5, PKD1P6, TTLL3,
HERC2P2, ZNF251, HDAC6, FADS3, CSAD, KAT2A, DNASE1L2, VARS2, FAM193B, LPAR2, SH2B1, AGAP4, FHIP1B, LZTR1, WDR59, CLK2, STX16, MYL5, RABL2A, DMPK, SPPL2B, QRICH2, DGKA, LRRC56, RP11-5A19.5,
IZUMO4, RRN3P1, NISCH, BDH2, EP400P1, ACAD8, MTERF2, RXRB, RP5-966M1.6, CCDC154, VPS9D1, SPG7, CALML6, MAPK8IP3, ECHDC2, RP11-574K11.31, TNK2, SLC25A27, NOXA1, CALCOCO1, KHDC4, PLXNB2, AKAP8L, TRAF1, PHYKPL,
RP11-411B6.6, INHA, NPDC1, EZH1, SERPINF2, FBXL8, C3orf62, ITIH4, RPL32P3, FLYWCH1, ANKZF1, SPAG8, RP4-583P15.15, HSF4, TMEM198B, CC2D1A, ZNF211, NPIPA1, AP000347.2, BRICD5, DPH7, CLSTN3, CES4A, GABBR1, LIME1,
NEK8, HOOK2, PBXIP1, HCN3, SLC26A10P, PYROXD2, TBC1D3B, MTFR1L, ACCS, CLDN15, TREX2, USP20, LEMD2, ZNF76, EIF4A2, ARRDC1, ACAP3, FAM219B, LMBR1L, AMT, ARGLU1, PLA2G6, S100A1, TRIM22, SETD4,
L3MBTL1, PRICKLE4, AC138969.4, IKBKB, MIB2, TM9SF1, NSUN5P2, SRSF5, PABPC1L, WDR6, PLK3, TMEM234, TMUB2, ADCY6, USP21, AGAP6, CROCC, FAM156A, COLQ, WASH6P, DHX35, JMJD7-PLA2G4B, ANKRD13D, WASH5P, ZNF589,
NDST2, ABHD16A, STAG3, YJU2B, IFITM10, MST1P2, TNFRSF10B, IL18BP, SYNGAP1, MAST2, SLC23A3, RHBDF1, CD27, C15orf62, ADAMTS10, RP11-958N24.1, FAM229A, PAQR6, ASB16, GALT, CDAN1, MTHFSD, CREBZF, AAAS, SLC25A37,
CRAMP1, PPM1M, VAMP1, PACS2, TBC1D10C, TMEM80, CYP2D6, PNISR, FBXO44, NRBP2, MKNK1, TTC14, OSBPL7, INO80B, TUBG2, ZNF783, RP13-104F24.1, KAT8, DGKQ, WDR27, PCED1A, PKD1, ZNF316, DRC11, ARSA,
INPPL1, UBA7, ANAPC2, PHLDB1, CFAP70, MAMDC4, STIMATE-MUSTN1, DENND6B, RGL4, ACAD10, SLC46A3, TAF1C, GOLGA8B, RBM6, ATG4B, GIGYF1, PRPF40B, CCDC120, CDK10, MAN2A2, TMEM178A, GNB3, KHNYN, NEK9, LAT
